ZSCAN31 (zinc finger and SCAN domain containing 31)
Homo sapiens, DoRothEA, low-confidence levels D and E

Confidence scale: A (highest, curated) to E (lowest, predicted from motifs or co-expression)

Confidence E, positive mode of regulation (494):
MMEL1, TIMCC, SPATA20, KBTBD12, FABP1, LZTS2, STARD8, CNTN1, DIAPH2, METTL25, TRIOBP, PAQR4, RNF186, CCDC3, ATL2, SLC13A3, MT1X, KIF26B, CD300A, TXNDC5, ABCA3, HMGCS2, APOA1, PBX4, PHF19,
PLPP6, AMZ2, KCTD19, MYLK, PDE4C, ATP2A2, CIMIP5, PLAGL1, RPS19, CBX1, SERPINF2, SOS1, SEC13, ADAM33, NPIPA1, NUDT21, NAV2, FLT4, EVPLL, MYCBPAP, C5AR2, ERMP1, CHST8, WDR27, ST20,
C6orf15, LYPD5, PANX3, KBTBD3, BBS9, B4GALNT3, FBXO30, ZDHHC5, ZNF774, TNNI2, COA3, EPS8L3, PCOTH, CMTM7, DNAAF9, REXO1, WDR90, APOBEC3B, PLEKHB1, OSCAR, SIGLEC10, THUMPD2, ZNF593, EOLA2, SH3BGR,
COX18, PYCR1, RNASEH1, CNR2, RBFOX2, FOXG1, MTERF2, POLR3K, PHF12, TBC1D14, ATR, SLAIN2, MYH10, CHMP7, LMF1, IGDCC3, P2RX6, NDUFA3, GATM, MKNK2, TOM1L2, KALRN, NIPAL1, CIT, LTF,
NUP54, GOLPH3, IFTAP, GALNT9, TCEANC, TSC22D3, PRRC2B, TLR9, CLCN3, CLCN7, MAFK, DCP1B, SORBS2, ASPM, STON2, PXMP4, UNC5D, RAB9B, GOT2, NBPF1, METTL27, ALPP, SHMT1, RARRES1, COL26A1,
FSTL1, MTUS2, SLC41A3, CRPPA, DRC11, FOXE3, PACS1, MICU1, RALGDS, HGF, FGF10, CCDC88B, PHACTR3, SPHK2, DKC1, AGBL3, SORBS3, GALNT2, NUMA1, DDIT4L, RNPEPL1, PTPN1, MT2A, PKP1, SLC40A1,
LRRC75A, FBXL22, TIMMDC1, HINT3, TJAP1, PLK5, STAB2, IKZF1, TNPO2, EDN2, PAPLN, DUSP8, IRS2, TRAM1, TTC8, ZNF74, HIBADH, GRM4, PEPD, IGSF8, NEUROG1, EEF1D, CYFIP1, CEP43, DCAKD,
SMARCAL1, MEI1, NCOA4, DHRS4L2, ADAMTSL4, ZNF461, TSPYL1, MIPEP, ITGA2, FRMD1, ZNF606, EXD2, CLTB, PTBP3, ADCY9, CSF2RB, ELFN2, RWDD2B, HTRA2, ALKAL2, CADM1, MARF1, ODC1, AP1M2, NPAS4,
NLGN4Y, CCR6, NFATC1, NSL1, OR6B2, CSRNP2, ANO9, STEAP2, SLMAP, C20orf204, DLEC1, APBA2, SIRAL2, KMT5B, SHISA4, CYP2B6, TRIM5, CACNB3, MPP3, ADD1, RFLNA, CAV1, ALG13, CLIP1, TMEFF2,
TNK2, TBATA, MYO7A, UBXN1, QTMAN, MROH7, GRIP1, FRMD8, INHBA, CETN3, SNX24, EGF, THAP10, HRH1, GPRASP3, SEMA3C, NDE1, DDHD2, LRRC52, CIMAP1B, SMIM3, LCN10, IL17C, MOB4, DOCK4,
CRLS1, RGPD8, TECR, IGSF21, SAE1, PI4K2B, SLC6A8, FITM1, FBXL16, MEX3B, ZNF765, UNKL, ABTB1, CRYAB, FAM9B, RETREG1, COQ7, CCDC102A, FBXL6, NPC1L1, ATP6V1E2, KLHL29, EPHA1, CCN3, MRPL2,
LCN6, COL4A6, ZDHHC9, ADIRF, MICAL1, ANAPC16, SYT17, APBB1, DUS1L, ZMYM5, OR6B1, PRR5, AGAP9, TLCD2, SMO, AKT2, SLC9A2, SYBU, ERVMER34-1, SLC12A7, IMPACT, CC2D1B, MARCHF6, ZC4H2, ACSL6,
MLANA, SELP, TSPAN32, DMTN, TCAIM, TNFRSF13B, ERLIN1, TNNC1, RIF1, RNF215, EEF1A2, PRRT1, RPS6, NPHP3, SSX2IP, DHCR24, DBX1, CHGB, ADAMTS16, AMBP, CALM1, ABCA2, PRRT4, OR51S1, CAMK2G,
RIPOR1, CDKL2, IGLL5, SLC22A2, COX15, ST20-MTHFS, ETV6, CNNM4, GUCA2A, C5orf22, TUBGCP5, UTP14C, PSORS1C1, CASP6, DNMT3A, COXFA4L2, BAIAP2L1, NUSAP1, KRABD3, GPR83, ARHGEF9, TSPAN7, REEP5, CC2D2A, MEST,
MYH11, PHC2, WIF1, CCDC110, EVPL, HLTF, TNIP2, NUP160, TAS1R1, GCC2, NDRG3, NKPD1, TMEM106C, CYP39A1, GPR180, TMEM25, RILPL1, BDP1, ABHD10, LRRC49, MYBPC3, LSM5, CARD11, NRCAM, TTLL3,
MT1F, PRMT1, ADSS1, SLC47A2, LHX3, BRCA1, MTHFS, DUSP19, PBX1, SDR9C7, DCTN2, IFFO1, SOX8, EFCAB11, ADGRA1, HEXD, NDST1, CHMP2B, PIR, CDCA8, AUP1, ZDBF2, ANKRD53, TCEAL7, ATP1B2,
SPACA3, BFSP1, B3GALNT1, JMJD1C, RRAS2, C2orf78, ZFHX3, KIAA1671, FASN, SPATA22, PDGFRB, NME3, CCDC88C, SMAP1, AKAP11, PLA2G12A, KLK1, LMNA, TCHH, GSDMD, SCX, SEC16A, ACVR1C, SRRM1, CNGA1,
VTN, FAM177A1, SRY, KL, IL20RA, EXOC6, NDUFAB1, SPOP, TRERF1, ZNF365, ESR2, PLEKHM2, R3HDM4, FOXN2, NR3C2, SLC5A1, IL1RN, SVIP, RNF41, IRX6, TRIL, ZNF277, VGLL4, ZNF320, KMT2A,
KLC4, SEMA4C, PEX6, DEFB104A, SPOCD1, PNRC2, HEBP1, EMILIN1, ETV1, NUDT4, VCF2, SLC6A2, TDRD5, NUMB, DEPTOR, INMT, ZDHHC8, PGGHG, PPP1R9A, VSTM2B, PRR29, FBF1, SDHAF4, CRYGA, SRRD,
PABPC1L, PEX5, CCDC154, LIMS2, DRC9, SUPT5H, ZNF525, HHAT, DPCD, KLHL23, FXYD1, CYP2W1, SNRNP25, TBL1X, PCYOX1, UPP1, DHRS4, SLC25A28, TYW1B
